PD227236
Homo sapiens, Probes & Drugs

Targets (6):
- AMPC: biochemical pActivity 4.4
- FBXO3 (F-box protein 3): biochemical pActivity 5.4
- GAA (alpha glucosidase): biochemical pActivity 4.35
- NPC1 (NPC intracellular cholesterol transporter 1): biochemical pActivity 5.6
- RAB9A (RAB9A, member RAS oncogene family): biochemical pActivity 5.55
- RORC (RAR related orphan receptor C): biochemical pActivity 5.05
